Organism: Homo sapiens
Source: DisGeNET, all sources
Class: Neoplastic Process

Score below 0.1, mostly text-mined (13):
BRAF CEACAM5 CEACAM3 CEACAM7 KRAS LGALS3 MUC1 PSG2 PTGS2 RET TP53BP1 ISG15 ITCH

Disease: Papillary microcarcinoma
UMLS: C1266051
